Transcription factor: NR1D1 (nuclear receptor subfamily 1 group D member 1)
Species: Homo sapiens
Database: ChEA3 tissue library, skin
Content: genes co-expressed with the factor in samples of this tissue

Co-expressed genes (300):
PER1 PPP1R13L EPHB3 PLEKHN1 JUP RAPGEFL1 SACK1G MFSD2A TRIM29 CAMSAP3 FOXN1 ZBTB7B IFFO2 EVPL ZNF385A JUNB ITPRIP HIP1R HS3ST6 RAB40C MARK2 BAIAP2 ARHGEF4 NHSL3 EFNA3
CASZ1 ETS2 PKP1 PLEKHG5 PKP3 CDC42BPG GRHL3 SLC6A9 HR RXRA TOLLIP LYPD3 TENT5B PAK6 ZNF750 RARG KLC3 CH507-42P11.8 GRB7 MINK1 KLF4 PLCH2 MEF2D LMNTD2 USH1G
PGLYRP3 TOM1L2 CEP170B SH3GLB2 PPFIA3 VIPR1 HSD11B2 ITPKC SACK1H GJB3 IL17RE TACC2 TEF ITPR3 B4GALNT3 EPS8L2 TICAM1 ALOXE3 TNS4 DOCK6 ARHGEF5 ANO9 CEBPA AC007325.2 NBEAL2
IRX4 DUSP8 MAPRE3 FBRS CEBPD PIM1 CNKSR1 CRYBG2 EPHB6 AMN SPINT1 PLA2G4F ESRP2 KIFC2 SFN CLTB CRY2 DCST2 RALGDS ELMO3 BTG2 PPL TSNARE1 H1-10 LAD1
ADAM15 PLA2G4B CA12 TMEM63B PHYHIP ZNF598 ARHGAP27 PRKD2 MIB2 PTK2B HSPB1 SSH3 GLTPD2 C6orf132 WNT3A NIPAL4 ULK1 PNPLA7 CBLC MAP3K6 YBX3 KDM6B RP11-98L5.5 CCDC120 THEM5
NECTIN1 INAVA WASF2 REEP4 DTX2 SPTBN2 SPSB3 ACVR1B SLC22A23 LDB1 MYH14 NOTCH3 PIM3 ARHGEF34P DNAJB2 BICDL1 LOC440461 ENTPD2 WNT4 PPDPF RHOV OTOP2 TNK2 CRTC2 CRB3
ARHGAP40 TINCR FURIN CLDN1 CELSR2 WDTC1 DUOX1 CNOT12 CALCOCO1 PLD2 TACSTD2 HDAC5 RELA MBD6 TMEM259 ABLIM2 RNF225 SEMA4A LLGL2 EPN2 RP11-5A19.5 PTK6 PLEKHM1 NOTCH1 DLGAP4
LRSAM1 IL17RC IL36R IL22RA1 SCAMP2 TMEM79 CSRNP1 KLHL21 ALS2CL KLK11 DEGS2 DMKN RTN4RL1 EFNA1 REXO1 MROH1 MYO18A ATG2A LCE1C OPLAH TSKU MICALL1 STIM1 IL34 EPS8L1
NRARP ATG4D GNB2 ESPN DUOXA1 LCE1F LAMA5 STXBP2 KRT80 ACAP3 LY6D MBD1 FGFR3 SYTL1 AVPI1 KCTD11 LCE1A GJB4 MYC TGM5 ERF LYNX1 DUSP7 CEBPB SBSN
ZFP36 ATP6V0C SEPTIN5 RBBP8NL SYNGR2 TLCD3A OVOL1 OTOP3 SOX15 ST14 ULK3 VPS37C DLL1 KDM5C CAPN1 DMTN PTPN23 ZBTB16 MKNK2 NAPRT RHOB PITPNM3 UBAP1 RAB25 WBP2
KRT78 BHLHE40 THBD DAB2IP GRIFIN MARK4 TOM1 RASSF7 CC2D1A ANO8 HSF1 IER2 SULT2B1 EFS MAP1LC3A ALOX12B RNF126 GPRC5C MAPK13 TBC1D10A ATP6V1B1 CCDC9 ADAT3 KLF13 PNPLA2
RP11-2C24.9 MAP2K7 ZSWIM8 SEMA3F EEIG1 SCRIB PHLDB3 RP3-342P20.2 TMEM184A WNT7B TRPV6 NOD2 IMPA2 LIMK2 FHIP1B EFNB1 TMEM238 PRRG2 ZER1 PPARD AHNAK2 AC093162.5 PDLIM4 DNM2 TGM1
